# SYPL1

Organism: Homo sapiens
Source: Harmonizome dataset Pathway Commons Protein-Protein Interactions
Set type: interacting protein
Association: protein-protein associations from low-throughput or high-throughput protein-protein interaction data
Measurement: association by data aggregation

synaptophysin-like 1.  (NCBI Entrez Gene Database, 6856)

Genes (51):
- ABCC4 (ATP binding cassette subfamily C member 4 (PEL blood group))
- ADGRL4 (adhesion G protein-coupled receptor L4)
- ATP1B3 (ATPase Na+/K+ transporting subunit beta 3)
- ATP4A (ATPase H+/K+ transporting subunit alpha)
- ATP6V0A2 (ATPase H+ transporting V0 subunit a2)
- BSG (basigin (Ok blood group))
- CD40 (CD40 molecule)
- CD47 (CD47 molecule)
- CD59 (CD59 molecule (CD59 blood group))
- CD63 (CD63 molecule)
- CLDND1 (claudin domain containing 1)
- EMP1 (epithelial membrane protein 1)
- EMP3 (epithelial membrane protein 3 (MAM blood group))
- FAP (fibroblast activation protein alpha)
- GLMP (glycosylated lysosomal membrane protein)
- HGSNAT (heparan-alpha-glucosaminide N-acetyltransferase)
- ICAM2 (intercellular adhesion molecule 2)
- IL13RA2 (interleukin 13 receptor subunit alpha 2)
- LAMP1 (lysosome associated membrane protein 1)
- LAMP2 (lysosome associated membrane protein 2)
- LNPEP (leucyl and cystinyl aminopeptidase)
- MAX (MYC associated transcriptional regulator X)
- MPZL1 (myelin protein zero like 1)
- MPZL2 (myelin protein zero like 2)
- MYC (MYC proto-oncogene, bHLH transcription factor)
- NPC1 (NPC intracellular cholesterol transporter 1)
- NPTN (neuroplastin)
- NRF1 (nuclear respiratory factor 1)
- PACC1 (proton activated chloride channel 1)
- PLPP2 (phospholipid phosphatase 2)
- PRNP (prion protein (Kanno blood group))
- PTPRJ (protein tyrosine phosphatase receptor type J)
- SCARB2 (scavenger receptor class B member 2)
- SLC11A2 (solute carrier family 11 member 2)
- SLC12A2 (solute carrier family 12 member 2)
- SLC15A4 (solute carrier family 15 member 4)
- SLC29A1 (solute carrier family 29 member 1 (Augustine blood group))
- SLC36A4 (solute carrier family 36 member 4)
- SLC3A2 (solute carrier family 3 member 2)
- SLC43A3 (solute carrier family 43 member 3)
- SLC46A1 (solute carrier family 46 member 1)
- SLC7A1 (solute carrier family 7 member 1)
- SLC9A7 (solute carrier family 9 member A7)
- SLCO3A1 (solute carrier organic anion transporter family member 3A1)
- SPPL2A (signal peptide peptidase like 2A)
- TAF1 (TATA-box binding protein associated factor 1)
- TMEM181 (transmembrane protein 181)
- TMEM87A (transmembrane protein 87A)
- TSPAN3 (tetraspanin 3)
- UBC (ubiquitin C)
- VAMP2 (vesicle associated membrane protein 2)

Link: http://www.ncbi.nlm.nih.gov/gene/6856
